Organism: Homo sapiens
Source: DoRothEA
Confidence scale: A (highest, curated) to E (lowest, predicted from motifs or co-expression)

Confidence C, positive mode of regulation (13):
ADD3 ARHGAP5 TSPAN12 MECOM MYO5A TRIO CAST STXBP6 CACHD1 STRBP GNG12 BTBD3 KCNK1

Transcription factor: KLF3 (KLF transcription factor 3)
